BL7408 (ZC3H3)
Homo sapiens, Harmonizome dataset NURSA Protein Complexes

Set type: protein complex
Association: protein-protein complex associations by identification of protein in complex recovered using IP-MS
Measurement: protein complex by immuno-precipitation followed by mass spectrometry

Genes (69):
- LMNA (lamin A/C)
- DDX19A (DEAD-box helicase 19A)
- COPB1 (coat protein complex I subunit beta 1)
- UGDH (UDP-glucose 6-dehydrogenase)
- DNM1L (dynamin 1L)
- EIF4A2 (eukaryotic translation initiation factor 4A2)
- RIF1 (replication timing regulatory factor 1)
- EEF1A1 (eukaryotic translation elongation factor 1 alpha 1)
- RFC4 (replication factor C subunit 4)
- SFPQ (splicing factor proline and glutamine rich)
- PRPF19 (pre-mRNA processing factor 19)
- DSP (desmoplakin)
- GTF2I (general transcription factor IIi)
- HNRNPK (heterogeneous nuclear ribonucleoprotein K)
- HSPA1B (heat shock protein family A (Hsp70) member 1B)
- RUVBL2 (RuvB like AAA ATPase 2)
- HSPA8 (heat shock protein family A (Hsp70) member 8)
- TUBB4B (tubulin beta 4B class IVb)
- HSPA2 (heat shock protein family A (Hsp70) member 2)
- TUBB6 (tubulin beta 6 class V)
- NUMA1 (nuclear mitotic apparatus protein 1)
- EEF1A2 (eukaryotic translation elongation factor 1 alpha 2)
- HSPA6 (heat shock protein family A (Hsp70) member 6)
- CPSF7 (cleavage and polyadenylation specific factor 7)
- CCT8 (chaperonin containing TCP1 subunit 8)
- FLCN (folliculin)
- YBX1 (Y-box binding protein 1)
- RBBP7 (RB binding protein 7, chromatin remodeling factor)
- HNRNPU (heterogeneous nuclear ribonucleoprotein U)
- TRIP13 (thyroid hormone receptor interactor 13)
- TRPS1 (transcriptional repressor GATA binding 1)
- CLUH (CLUH binding protein of NUMT mRNA)
- CALML5 (calmodulin like 5)
- NEK9 (NIMA related kinase 9)
- HDGFL1 (HDGF like 1)
- TUBA3E (tubulin alpha 3e)
- SHC1 (SHC adaptor protein 1)
- SEPTIN7 (septin 7)
- CCT3 (chaperonin containing TCP1 subunit 3)
- ENO1 (enolase 1)
- CHTF18 (chromosome transmission fidelity factor 18)
- MATR3 (matrin 3)
- DOCK4 (dedicator of cytokinesis 4)
- DDX17 (DEAD-box helicase 17)
- LYZ (lysozyme)
- TUBB2A (tubulin beta 2A class IIa)
- TUBB (tubulin beta class I)
- MTREX (Mtr4 exosome RNA helicase)
- C4A (complement C4A (Chido/Rodgers blood group))
- WASF3 (WASP family member 3)
- PPIP5K2 (diphosphoinositol pentakisphosphate kinase 2)
- MAD1L1 (mitotic arrest deficient 1 like 1)
- FLNA (filamin A)
- SMC4 (structural maintenance of chromosomes 4)
- TUBA1C (tubulin alpha 1c)
- PUF60 (poly(U) binding splicing factor 60)
- RUVBL1 (RuvB like AAA ATPase 1)
- HSP90AA1 (heat shock protein 90 alpha family class A member 1)
- JUP (junction plakoglobin)
- DDX39A (DExD-box helicase 39A)
- KPNA2 (karyopherin subunit alpha 2)
- HSPA5 (heat shock protein family A (Hsp70) member 5)
- TARDBP (TAR DNA binding protein)
- HSP90AB1 (heat shock protein 90 alpha family class B member 1)
- RPRD2 (regulation of nuclear pre-mRNA domain containing 2)
- IQGAP1 (IQ motif containing GTPase activating protein 1)
- API5 (apoptosis inhibitor 5)
- PTBP1 (polypyrimidine tract binding protein 1)
- DSG1 (desmoglein 1)
